oxidoreductase activity, acting on a sulfur group of donors, disulfide as acceptor
Schizosaccharomyces pombe, Gene Ontology annotations

Catalysis of an oxidation-reduction (redox) reaction in which a sulfur-containing group acts as a hydrogen or electron donor and reduces disulfide.

Identifier: GO:0016671
Synonyms: oxidoreductase activity, acting on sulphur group of donors, disulphide as acceptor
Parent terms: is a oxidoreductase activity, acting on a sulfur group of donors
Child terms with annotated genes: phosphoadenylyl-sulfate reductase (thioredoxin) activity (1); peptide-methionine (S)-S-oxide reductase activity (1); peptide-methionine (R)-S-oxide reductase activity (1); L-methionine (S)-S-oxide reductase activity (1)
Aspect: molecular function
Evidence codes: IEA electronic annotation

Genes annotated directly (2):
- mxr2 (peptide-methionine (R)-S-oxide reductase Mxr2): enables, IEA
- mxr1 (peptide methionine sulfoxide reductase): enables, IEA

Further genes annotated to more specific terms (1):
met16
